Gene set: glomerular layer
Species: Danio rerio
Database: FishEnrichr library Anatomy GeneRIF
Set type: genes linked to the term through PubMed papers that mention both

Genes (12):
799086, anos1a, anos1b, cyp19a1a, cyp19a1b, nrp1a, nrp2b, ntn1a, ntn1b, ptprfa, pvalb7, s100b
